Organism: Xenopus laevis
Source: Alliance of Genome Resources disease annotations
Evidence codes: IEA electronic annotation

Associated genes (6):
- mfn2.L (mitofusin 2 L homeolog): implicated via orthology, IEA based on MFN2 (Hsa)
- mfn2.S (mitofusin 2 S homeolog): implicated via orthology, IEA based on MFN2 (Hsa)
- pdxk.L (pyridoxal kinase L homeolog): implicated via orthology, IEA based on PDXK (Hsa)
- pdxk.S (pyridoxal kinase S homeolog): implicated via orthology, IEA based on PDXK (Hsa)
- slc25a46.L (solute carrier family 25 member 46 L homeolog): implicated via orthology, IEA based on SLC25A46 (Hsa)
- slc25a46.S (solute carrier family 25 member 46 S homeolog): implicated via orthology, IEA based on SLC25A46 (Hsa)

Disease: Charcot-Marie-Tooth disease type 6
A Charcot-Marie-Tooth disease that is characterized by early-onset optic atrophy resulting in progressive visual loss and peripheral axonal sensorimotor neuropathy with highly variable age at onset and severity.
Identifier: DOID:0080068
Synonyms: Charcot-Marie-Tooth disease 6; CMT6; hereditary motor and sensory neuropathy type 6; hereditary motor and sensory neuropathy, type VI; hereditary motor and sensory neuropathy VI; HEREDITARY MOTOR AND SENSORY NEUROPATHY WITH OPTIC ATROPHY
Parent terms: is a Charcot-Marie-Tooth disease
